Organism: Rattus norvegicus
Source: Reactome, Enrichment Map gene sets
Note: members projected from human orthologs

Genes (19):
Anapc1 Anapc10 Anapc15 Anapc16 Anapc2 Anapc4 Anapc5 Anapc7 Bub1b Cdc16 Cdc20 Cdc23 Cdc26 Cdc27 Mad2l1 Ube2c Ube2d1 Ube2e1 Ube2s

Pathway: Inactivation of APC C via direct inhibition of the APC C complex
Identifier: 10184409
